Cell type: Artery cell, Lung
Species: Mus musculus
Database: CellMarker 2.0
Cell Ontology: CL:1001045
Papers: Generation of Pulmonary Endothelial Progenitor Cells for Cell-based Therapy Using Interspecies Mouse-Rat Chimeras. American journal of respiratory and critical care medicine 2021 (PMID 33705684)
Tissue: Lung
Condition: normal

Marker genes (3):
- Efnb2 (ephrin B2): experiment (PMID 33705684)
- Hey1 (hairy/enhancer-of-split related with YRPW motif 1): experiment (PMID 33705684)
- Nrp1 (neuropilin 1): experiment (PMID 33705684)
